# negative regulation of cellular response to hepatocyte growth factor stimulus

Organism: Mus musculus
Source: Gene Ontology annotations
Aspect: biological process
Evidence codes: IEA electronic annotation; ISO sequence orthology

Any process that stops, prevents or reduces the frequency, rate or extent of cellular response to hepatocyte growth factor stimulus.

Genes annotated directly (1):
- Adamts12 (ADAM metallopeptidase with thrombospondin type 1 motif 12): involved in, IEA; ISO

Identifier: GO:2001113
Synonyms: negative regulation of cellular response to HGF stimulus
Parent terms: is a negative regulation of cellular response to growth factor stimulus; is a regulation of cellular response to hepatocyte growth factor stimulus
Regulates: negatively regulates cellular response to hepatocyte growth factor stimulus
